# PMC5131002 F2

Organism: Homo sapiens
Source: Enrichr library PFOCR Pathways 2023
Set type: genes read from a pathway figure of a published paper
Resource: https://pfocr.wikipathways.org/

Genes (10):
AMOT, LATS1, LATS2, CDH1, MST1, RHO, MOB2, ANKRD1, TAFAZZIN, CCN2

Study: PMC5131002
